# Early-onset anterior polar cataract ORPHA:98988

Organism: Homo sapiens
Source: Enrichr library Orphanet Augmented 2021
Set type: genes associated with a disease
Resource: http://www.orphadata.org/

Genes (104):
- NAT2 (N-acetyltransferase 2)
- DDC (dopa decarboxylase)
- SLC39A5 (solute carrier family 39 member 5)
- AMBP (alpha-1-microglobulin/bikunin precursor)
- GSTA2 (glutathione S-transferase alpha 2)
- SSTR5 (somatostatin receptor 5)
- KIF12 (kinesin family member 12)
- CREB3L3 (cAMP responsive element binding protein 3 like 3)
- UGT1A4 (UDP glucuronosyltransferase family 1 member A4)
- FOXA2 (forkhead box A2)
- MOGAT2 (monoacylglycerol O-acyltransferase 2)
- GPR119 (G protein-coupled receptor 119)
- CBLC (Cbl proto-oncogene C)
- OGDHL (oxoglutarate dehydrogenase L)
- CARD10 (caspase recruitment domain family member 10)
- SERPINA5 (serpin family A member 5)
- TM6SF2 (transmembrane 6 superfamily member 2)
- EFNA2 (ephrin A2)
- PAH (phenylalanine hydroxylase)
- FZD5 (frizzled class receptor 5)
- CGN (cingulin)
- OR7E14P (olfactory receptor family 7 subfamily E member 14 pseudogene)
- AHSG (alpha 2-HS glycoprotein)
- PRODH2 (proline dehydrogenase 2)
- MAT1A (methionine adenosyltransferase 1A)
- CLDN3 (claudin 3)
- SERPINA7 (serpin family A member 7)
- UNC93A (unc-93 homolog A)
- APOC3 (apolipoprotein C3)
- SLC17A2 (solute carrier family 17 member 2)
- AFM (afamin)
- SLC28A1 (solute carrier family 28 member 1)
- TRMT112P4 (tRNA methyltransferase subunit 11-2 pseudogene 4)
- TTR (transthyretin)
- CRYBB3 (crystallin beta B3)
- HNF1A (HNF1 homeobox A)
- FOXA3 (forkhead box A3)
- F10 (coagulation factor X)
- GLOD5 (glyoxalase domain containing 5)
- CPN1 (carboxypeptidase N subunit 1)
- MOS (MOS proto-oncogene, serine/threonine kinase)
- FGF21 (fibroblast growth factor 21)
- APOA5 (apolipoprotein A5)
- EPCAM (epithelial cell adhesion molecule)
- ENTPD8 (ectonucleoside triphosphate diphosphohydrolase 8)
- SLC2A2 (solute carrier family 2 member 2)
- SLC22A7 (solute carrier family 22 member 7)
- APCS (amyloid P component, serum)
- DPPA5 (developmental pluripotency associated 5)
- KARS1P2 (lysyl-tRNA synthetase 1 pseudogene 2)
- IHH (Indian hedgehog signaling molecule)
- F2 (coagulation factor II, thrombin)
- SP5 (Sp5 transcription factor)
- KRT8 (keratin 8)
- PLA2G12B (phospholipase A2 group XIIB)
- GC (GC vitamin D binding protein)
- SYT7 (synaptotagmin 7)
- IL22RA1 (interleukin 22 receptor subunit alpha 1)
- CRYAA (crystallin alpha A)
- ABCC6P2 (ATP binding cassette subfamily C member 6 pseudogene 2)
- TRIM15 (tripartite motif containing 15)
- DAO (D-amino acid oxidase)
- NR0B2 (nuclear receptor subfamily 0 group B member 2)
- GNAT1 (G protein subunit alpha transducin 1)
- SERPINA6 (serpin family A member 6)
- RAB17 (RAB17, member RAS oncogene family)
- SHBG (sex hormone binding globulin)
- MT1CP (metallothionein 1C, pseudogene)
- HMGN2P47 (high mobility group nucleosomal binding domain 2 pseudogene 47)
- LACTBL1 (lactamase beta like 1)
- CRYBA2 (crystallin beta A2)
- CRYGC (crystallin gamma C)
- UGT2B10 (UDP glucuronosyltransferase family 2 member B10)
- NR1H4 (nuclear receptor subfamily 1 group H member 4)
- USH1C (USH1 protein network component harmonin)
- CAMSAP3 (calmodulin regulated spectrin associated protein family member 3)
- EPO (erythropoietin)
- TM4SF5 (transmembrane 4 L six family member 5)
- NPC1L1 (NPC1 like intracellular cholesterol transporter 1)
- SLC17A1 (solute carrier family 17 member 1)
- GOLT1A (golgi transport 1A)
- GCGR (glucagon receptor)
- MBL2 (mannose binding lectin 2)
- THPO (thrombopoietin)
- FABP1 (fatty acid binding protein 1)
- ALB (albumin)
- ATOH7 (atonal bHLH transcription factor 7)
- OTC (ornithine transcarbamylase)
- AZGP1P2 (AZGP1 pseudogene 2)
- TMEM82 (transmembrane protein 82)
- CRYGB (crystallin gamma B)
- ARHGEF16 (Rho guanine nucleotide exchange factor 16)
- UGT2B27P (UDP glucuronosyltransferase family 2 member B27, pseudogene)
- ABCG8 (ATP binding cassette subfamily G member 8)
- UGT2A3 (UDP glucuronosyltransferase family 2 member A3)
- PALM3 (paralemmin 3)
- FGFR4 (fibroblast growth factor receptor 4)
- F11 (coagulation factor XI)
- FTCD (formimidoyltransferase cyclodeaminase)
- SCGN (secretagogin, EF-hand calcium binding protein)
- SERPINA4 (serpin family A member 4)
- GRB7 (growth factor receptor bound protein 7)
- TMEM37 (transmembrane protein 37)
- C8A (complement C8 alpha chain)
